short proestrus
Mus musculus, Mouse Genome Informatics, Mammalian Phenotype annotations of single-gene genotypes

decrease in the length of the proestrous phase of the estrous cycle in female animals

Identifier: MP:0009015
Synonyms: decreased proestrous phase duration; short proestrous; short prooestrous
Parent terms: is a abnormal proestrus

Genes whose perturbation gives this phenotype (7):
- Abhd2 (abhydrolase domain containing 2): Abhd2<em1Lshko>/Abhd2<em1Lshko> PMID:34568325
- Bmi1 (Bmi1 proto-oncogene, polycomb ring finger): Bmi1<tm1Brn>/Bmi1<tm1Brn> PMID:30906217
- Clock (clock circadian regulator): Clock<m1Jt>/Clock<m1Jt> PMID:15296754
- Gabbr1 (gamma-aminobutyric acid type B receptor subunit 1): Gabbr1<tm1Bet>/Gabbr1<tm1Bet> PMID:16682806
- Gnrh1 (gonadotropin releasing hormone 1): Gnrh1<tm1.1Hjn>/Gnrh1<tm1.1Hjn> PMID:21368045
- Nr2c2 (nuclear receptor subfamily 2, group C, member 2): Nr2c2<tm1Chc>/Nr2c2<tm1Chc> PMID:18174360
- Six6 (sine oculis-related homeobox 6): Six6<tm1Rsd>/Six6<tm1Rsd> PMID:21228153
